Phenotype: glomerular basement membrane
Species: Danio rerio
Database: ZFIN single-gene phenotypes, by affected structure or process
Description: Membrane between the mesonephric podocytes and the renal glomerular capillaries.  It is a trilaminar structure composed of the fused basement membranes of the glomerular capillaries and basement membrane of the podocytes.  The capillary membranes touch the GBM at contact points that are separated by pores.  The membrane is semi-permeable allowing water and small molecules to pass into the renal capsular space.
Identifier: ZFA:0005285
Synonyms: glomerular filtration membrane
Parent terms: is a basal lamina; part of renal glomerulus
Child terms with annotated genes: lamina densa (2); lamina rara interna (1)
Aspect: zebrafish anatomy

Genes whose perturbation gives this phenotype (18):
- abtb1 (ankyrin repeat and BTB domain containing 1): (disorganized) ki1Tg + MO1-abtb1 + MO4-tp53 ZDB-PUB-200905-9
- akr1a1a (aldo-keto reductase family 1, member A1a (aldehyde reductase)): (increased thickness) akr1a1a<zf3750/zf3750>; y1Tg ZDB-PUB-210720-7
- anln (anillin, actin binding protein): (disorganized) AB + MO3-anln ZDB-PUB-140513-261
- apol1 (apolipoprotein L1): (podocyte foot morphology) AB/EKW + CRISPR1-apol1 ZDB-PUB-150707-1; (podocyte foot morphology) AB/EKW + MO2-apol1 ZDB-PUB-150707-1
- coq8b (coenzyme Q8B): (disorganized) AB + MO1-coq8b + MO4-tp53 ZDB-PUB-140108-19
- elmo3 (engulfment and cell motility 3): (increased thickness) elmo3<zf3697/zf3697>; y1Tg ZDB-PUB-220726-21
- ext2 (exostosin glycosyltransferase 2): (morphology) ext2<to273b/to273b> ZDB-PUB-190830-11
- inf2 (inverted formin 2): (podocyte foot irregularly shaped) WT + MO1-inf2 ZDB-PUB-150619-3; (podocyte foot protruding) WT + MO1-inf2 ZDB-PUB-150619-3; (slit diaphragm absent) WT + MO1-inf2 ZDB-PUB-150619-3; 2 more
- iqgap2 (IQ motif containing GTPase activating protein 2): (podocyte foot morphology) WT + MO2-iqgap2 ZDB-PUB-150711-12; (podocyte foot increased width) WT + MO2-iqgap2 ZDB-PUB-150711-12
- kank2 (KN motif and ankyrin repeat domains 2): (disorganized) AB + MO2-kank2 + MO4-tp53 ZDB-PUB-150512-2; (disorganized) AB + MO1-kank2 + MO4-tp53 ZDB-PUB-150512-2
- kirrel1b (kirre like nephrin family adhesion molecule 1b): (increased permeability) WT + MO1-kirrel1b ZDB-PUB-100322-2
- kirrel2 (kirre like nephrin family adhesion molecule 2): (increased permeability) WT + MO3-kirrel3l ZDB-PUB-100322-2
- kmo (kynurenine 3-monooxygenase): (decreased functionality) AB + MO2-kmo ZDB-PUB-160330-9; (decreased functionality) AB + MO1-kmo ZDB-PUB-160330-9
- myh9a (myosin, heavy chain 9a, non-muscle): (increased thickness) AB/EKW + MO1-myh9a ZDB-PUB-150707-1; (podocyte foot morphology) AB/EKW + MO1-myh9a ZDB-PUB-150707-1
- npnta (nephronectin a): (wrinkled) WT + MO2-npnta ZDB-PUB-211101-3; (morphology) WT + MO2-npnta ZDB-PUB-211101-3; (increased width) WT + MO2-npnta ZDB-PUB-211101-3
- osbpl7 (oxysterol binding protein-like 7): (ruptured) lri500Tg + MO2-osbpl7 ZDB-PUB-240704-15; (ruptured) lri500Tg + MO1-osbpl7 ZDB-PUB-240704-15
- pdx1 (pancreatic and duodenal homeobox 1): (increased thickness) pdx1<uh10/uh10>; li1Tg ZDB-PUB-220202-28
- tbc1d8b (TBC1 domain family member 8B): (podocyte foot morphology) tbc1d8b<sa999/sa999> ZDB-PUB-190122-3
